Gene set: PMC10352428-18 2023 4859 MOESM6 ESM.pdf-1-CREB1 CREB1
Species: Homo sapiens
Database: Enrichr library Rummagene transcription factors
Study: PMC10352428
Set type: gene sets mined from supplementary tables of open-access papers
Resource: https://rummagene.com/

Genes (47):
EDN1, DKC1, CRIM1, GATAD2A, GATAD2B, ERG28, EXOSC5, FTSJ3, FAR1, EXT2, ECE1, FGFR1, FOSL2, DTX2, GGCX, FCER1G, DDX42, FBL, ERG, FLRT2, CYYR1, ERH, DDX17, DDX39A, DAAM1,
EPHB4, FN1, DCBLD2, GID8, EEF1D, DHX15, FUNDC2, DDX21, EIF4A3, DNAJB2, DHDDS, DDX5, EXOG, GABARAPL2, DNAJC16, CSTF2, DDX24, FLT4, DHCR24, FLT1, EPHA2, DDX18
